Structure: ABaraappap
Species: Caenorhabditis elegans
Database: WormBase anatomy annotations
Description: embryonic cell
Identifier: WBbt:0006286
Parent terms: is a embryonic cell

Genes expressed here (3):
- elt-6 (Transcription factor elt-6): WBPaper00040986; WBPaper00004833
- hcp-3 (Histone H3-like centromeric protein hcp-3): uncertain, WBPaper00005281
- egl-18 (Putative transcription factor egl-18): WBPaper00004833

Genes expressed here: WBPaper00040986 (12):
- ceh-16 (Homeobox protein engrailed-like ceh-16)
- ceh-21 (Homeobox protein ceh-21)
- dhhc-10 (Palmitoyltransferase)
- die-1 (C2H2-type domain-containing protein)
- eef-1A.1 (Elongation factor 1-alpha)
- eor-1 (C2H2-type domain-containing protein;Zinc finger protein)
- F21D5.9 (C2H2-type domain-containing protein)
- fkh-4 (Forkhead box protein fkh-4)
- myrf-2 (Myelin regulatory factor homolog 2, N-terminal)
- nhr-49 (NR LBD domain-containing protein;Nuclear hormone receptor family member nhr-49)
- rad-54.L2 (Helicase ARIP4;Helicase ATP-binding domain-containing protein)
- zip-8 (bZIP transcription factor 8)
